Joubert syndrome 21
Rattus norvegicus, Rat Genome Database disease ontology annotations

A Joubert syndrome that has material basis in homozygous or compound heterozygous mutation in the CSPP1 gene on chromosome 8q13.

Identifier: DOID:0110990
Synonyms: CSPP1-RELATED CONDITION; CSPP1-RELATED DISORDERS; JBTS21
Parent terms: is a Joubert syndrome
Evidence codes: ISO sequence orthology

Genes annotated directly (1):
- Cspp1 (centrosome and spindle pole associated protein 1): ISO from OMIM; ISO from ClinVar PMID:16199547
